Tragelaphus scriptus: curated Gene Ontology annotations
Source: UniProt-GOA
Evidence codes: ISS sequence or structural similarity

respiratory chain complex IV assembly (biological process, GO:0008535)
- MT-CO3 (Cytochrome c oxidase subunit 3): involved in, ISS

mitochondrial inner membrane (cellular component, GO:0005743)
- MT-CO3: located in, ISS
- MT-CYB (Cytochrome b): located in, ISS

respiratory chain complex IV (cellular component, GO:0045277)
- MT-CO3: part of, ISS

cytochrome-c oxidase activity (molecular function, GO:0004129)
- MT-CO3: enables, ISS
